Set: HP_MILD_HEARING_IMPAIRMENT
Species: Homo sapiens
Database: MSigDB 2026.2.Hs, Human Phenotype Ontology
Description: Mild hearing impairment. A mild form of hearing impairment (26-40 dB) in which individuals can hear speech at a normal volume from about one meter away but may struggle with softer sounds, such as whispers or quiet conversations. Understanding speech in noisy environments can also be challenging. [https://orcid.org/0000-0002-0736-9199, PMID:40407660]
Exact source: HP:0012712

Members (8):
DPH2, PGM3, DPH1, MED12, MFN2, DHRS3, POLR1A, CTSK
